Organism: Homo sapiens
Source: Enrichr library Virus-Host PPI P-HIPSTer 2020
Set type: human proteins that interact, or are predicted to interact, with a virus or viral protein
Resource: http://phipster.org/

Genes (40):
- CD8A (CD8 subunit alpha)
- LILRB2 (leukocyte immunoglobulin like receptor B2)
- MSN (moesin)
- GRB2 (growth factor receptor bound protein 2)
- UBC (ubiquitin C)
- VCAM1 (vascular cell adhesion molecule 1)
- YWHAH (tyrosine 3-monooxygenase/tryptophan 5-monooxygenase activation protein eta)
- YWHAE (tyrosine 3-monooxygenase/tryptophan 5-monooxygenase activation protein epsilon)
- LILRB1 (leukocyte immunoglobulin like receptor B1)
- CSNK2A1 (casein kinase 2 alpha 1)
- EP300 (EP300 lysine acetyltransferase)
- NPM1 (nucleophosmin 1)
- ATM (ATM serine/threonine kinase)
- YWHAG (tyrosine 3-monooxygenase/tryptophan 5-monooxygenase activation protein gamma)
- BRCA1 (BRCA1 DNA repair associated)
- RAD23B (RAD23 nucleotide excision repair protein B)
- ARHGEF4 (Rho guanine nucleotide exchange factor 4)
- CDK2 (cyclin dependent kinase 2)
- HSPA5 (heat shock protein family A (Hsp70) member 5)
- GAPDH (glyceraldehyde-3-phosphate dehydrogenase)
- YWHAQ (tyrosine 3-monooxygenase/tryptophan 5-monooxygenase activation protein theta)
- KIR3DS1 (killer cell immunoglobulin like receptor, three Ig domains and short cytoplasmic tail 1)
- SQSTM1 (sequestosome 1)
- SFN (stratifin)
- TERF1 (telomeric repeat binding factor 1)
- ITGA4 (integrin subunit alpha 4)
- TRIB3 (tribbles pseudokinase 3)
- UBD (ubiquitin like modifier D)
- FN1 (fibronectin 1)
- TERF2 (telomeric repeat binding factor 2)
- SRC (SRC proto-oncogene, non-receptor tyrosine kinase)
- STAT3 (signal transducer and activator of transcription 3)
- AP2A1 (adaptor related protein complex 2 subunit alpha 1)
- STAT1 (signal transducer and activator of transcription 1)
- IGSF8 (immunoglobulin superfamily member 8)
- TARS1 (threonyl-tRNA synthetase 1)
- EZR (ezrin)
- YWHAB (tyrosine 3-monooxygenase/tryptophan 5-monooxygenase activation protein beta)
- APP (amyloid beta precursor protein)
- YWHAZ (tyrosine 3-monooxygenase/tryptophan 5-monooxygenase activation protein zeta)

Gene list: Norovirus Hu/GII-4/CGMH19/2009/TW major viral capsid protein (gene: VP1)
